Organism: Homo sapiens
Source: Harmonizome dataset Reactome Pathways
Set type: pathway
Association: protein-pathway associations from curated pathways
Measurement: association by literature curation

Genes (49):
- PAK2 (p21 (RAC1) activated kinase 2)
- PSMA1 (proteasome 20S subunit alpha 1)
- PSMA2 (proteasome 20S subunit alpha 2)
- PSMA3 (proteasome 20S subunit alpha 3)
- PSMA4 (proteasome 20S subunit alpha 4)
- PSMA5 (proteasome 20S subunit alpha 5)
- PSMA6 (proteasome 20S subunit alpha 6)
- PSMA7 (proteasome 20S subunit alpha 7)
- PSMA8 (proteasome 20S subunit alpha 8)
- PSMB1 (proteasome 20S subunit beta 1)
- PSMB10 (proteasome 20S subunit beta 10)
- PSMB11 (proteasome subunit beta 11)
- PSMB2 (proteasome 20S subunit beta 2)
- PSMB3 (proteasome 20S subunit beta 3)
- PSMB4 (proteasome 20S subunit beta 4)
- PSMB5 (proteasome 20S subunit beta 5)
- PSMB6 (proteasome 20S subunit beta 6)
- PSMB7 (proteasome 20S subunit beta 7)
- PSMB8 (proteasome 20S subunit beta 8)
- PSMB9 (proteasome 20S subunit beta 9)
- PSMC1 (proteasome 26S subunit, ATPase 1)
- PSMC2 (proteasome 26S subunit, ATPase 2)
- PSMC3 (proteasome 26S subunit, ATPase 3)
- PSMC4 (proteasome 26S subunit, ATPase 4)
- PSMC5 (proteasome 26S subunit, ATPase 5)
- PSMC6 (proteasome 26S subunit, ATPase 6)
- PSMD1 (proteasome 26S subunit, non-ATPase 1)
- PSMD10 (proteasome 26S subunit, non-ATPase 10)
- PSMD11 (proteasome 26S subunit, non-ATPase 11)
- PSMD12 (proteasome 26S subunit, non-ATPase 12)
- PSMD13 (proteasome 26S subunit, non-ATPase 13)
- PSMD14 (proteasome 26S subunit, non-ATPase 14)
- PSMD2 (proteasome 26S subunit ubiquitin receptor, non-ATPase 2)
- PSMD3 (proteasome 26S subunit, non-ATPase 3)
- PSMD4 (proteasome 26S subunit ubiquitin receptor, non-ATPase 4)
- PSMD5 (proteasome 26S subunit, non-ATPase 5)
- PSMD6 (proteasome 26S subunit, non-ATPase 6)
- PSMD7 (proteasome 26S subunit, non-ATPase 7)
- PSMD8 (proteasome 26S subunit, non-ATPase 8)
- PSMD9 (proteasome 26S subunit, non-ATPase 9)
- PSME1 (proteasome activator subunit 1)
- PSME2 (proteasome activator subunit 2)
- PSME3 (proteasome activator subunit 3)
- PSME4 (proteasome activator subunit 4)
- PSMF1 (proteasome inhibitor subunit 1)
- RPS27A (ribosomal protein S27a)
- UBA52 (ubiquitin A-52 residue ribosomal protein fusion product 1)
- UBB (ubiquitin B)
- UBC (ubiquitin C)

Gene set: Regulation of activated PAK-2p34 by proteasome mediated degradation
Link: http://www.reactome.org/PathwayBrowser/#/R-HSA-211733
